Term: nervous system disease
Species: Homo sapiens
Database: DISEASES (Jensen lab), knowledge channel; confidence from 1 to 5
Description: A disease of anatomical entity that is located in the central nervous system or located in the peripheral nervous system.
Identifier: DOID:863
Synonyms: nervous system diseases; nervous system disorder; nervous system disorders; neurological disorder; neurological disorders; neurologic disorder
Parent terms: is a disease of anatomical entity
Child terms with annotated genes: sensory system disease (1182); alpha-methylacyl-CoA racemase deficiency (1); Norrie disease (1); intestinal pseudo-obstruction (7); neurodegenerative disease (751); congenital nervous system abnormality (113); central nervous system disease (1614); autoimmune disease of the nervous system (17); peripheral nervous system disease (519); herpes zoster (7); Neurocutaneous Syndromes (10); Neurologic Manifestations (1492); Chronobiology Disorders (1); Nervous System Malformations (174); Nervous System Neoplasms (29)
Further genes annotated only to more specific terms: 944

Genes annotated directly (14):
- APOE (apolipoprotein E): confidence 4, AmyCo; UniProtKB-KW | confidence 5, MedlinePlus
- SOD1 (superoxide dismutase 1): confidence 4, AmyCo; UniProtKB-KW | confidence 5, MedlinePlus
- GSN (gelsolin): confidence 4, AmyCo | confidence 5, MedlinePlus
- CST3 (cystatin C): confidence 4, AmyCo; UniProtKB-KW | confidence 5, MedlinePlus
- C9 (complement C9): confidence 4, AmyCo; UniProtKB-KW | confidence 5, MedlinePlus
- HTT (huntingtin): confidence 4, AmyCo; UniProtKB-KW | confidence 5, MedlinePlus
- C3 (complement C3): confidence 4, AmyCo; UniProtKB-KW | confidence 5, MedlinePlus
- DIABLO (diablo IAP-binding mitochondrial protein): confidence 4, UniProtKB-KW | confidence 5, MedlinePlus
- AGRN (agrin): confidence 4, AmyCo; UniProtKB-KW | confidence 5, MedlinePlus
- APP (amyloid beta precursor protein): confidence 4, AmyCo; UniProtKB-KW | confidence 5, MedlinePlus
- MAPT (microtubule associated protein tau): confidence 4, AmyCo; UniProtKB-KW | confidence 5, MedlinePlus
- PRNP (prion protein (Kanno blood group)): confidence 4, AmyCo | confidence 5, MedlinePlus
- SNCA (synuclein alpha): confidence 4, AmyCo; UniProtKB-KW | confidence 5, MedlinePlus
- TGFBI (transforming growth factor beta induced): confidence 4, AmyCo | confidence 5, MedlinePlus

Genes annotated directly: confidence 5, MedlinePlus | confidence 4, UniProtKB-KW (493):
AARS1, ABCA4, ABCB6, ABHD12, ACTB, ACTG1, ADAM9, ADCY1, AIFM1, AIMP1, AIPL1, ALDH1A3, ALDH7A1, ALG13, ALS2, AMPD2, ANG, APTX, AR, ARMS2, ARX, ASAH1, ASPA, ASPM, ATL1,
ATM, ATN1, ATP13A2, ATP1A1, ATP1A2, ATP1A3, ATP7A, ATXN1, ATXN2, ATXN3, BAG3, BCOR, BDP1, BEST1, BICD2, BMP4, BRAT1, BSCL2, C19orf12, C2, C9orf72, CA4, CABP2, CACNA1A, CACNA1F,
CACNA1H, CACNB4, CCDC50, CDH23, CDHR1, CDK5RAP2, CDKL5, CEACAM16, CEP152, CEP290, CFB, CFH, CFI, CHAT, CHCHD10, CHD2, CHMP1A, CHMP2B, CHRNA1, CHRNA2, CHRNA4, CHRNB1, CHRNB2, CHRND, CHRNE,
CIB2, CLCN2, CLDN14, CLIC5, CLP1, CLRN1, CNGA1, CNGA3, CNGB1, CNGB3, CNNM4, CNTNAP1, COA7, COCH, COL11A1, COL11A2, COL4A6, COLQ, COQ2, COX6A1, CPAP, CRB1, CRX, CRYAA, CRYBA4,
CRYBB2, CRYM, CSF1R, CSTB, CX3CR1, CYP1B1, CYP7B1, DCDC2, DCTN1, DCX, DEPDC5, DHTKD1, DHX38, DIAPH1, DNAJB2, DNM1, DNM2, DNMT1, DOK7, DRAM2, DYNC1H1, EFHC1, EGR2, EIF2B1, EIF2B2,
EIF2B3, EIF2B4, EIF2B5, ELMOD3, ELOVL4, ELP1, EPM2A, EPS8, ERBB4, ERCC1, ERCC6, ESPN, ESRRB, EXOSC3, EYA4, EYS, FA2H, FAM161A, FBLN5, FBXO38, FGD4, FGF14, FIG4, FMR1, FOXC1,
FOXE3, FTL, FUS, FZD5, GABRA1, GABRB1, GABRB3, GABRD, GABRG2, GARS1, GBA1, GCH1, GDAP1, GDF3, GDF6, GFAP, GFPT1, GJA1, GJA8, GJB1, GJB2, GJB3, GJB6, GJC2, GLI2,
GNB4, GPR179, GRHL2, GRM6, GRN, GRXCR1, GRXCR2, GSDME, GUCA1A, GUCA1B, GUCY2D, HARS1, HCCS, HCN1, HGF, HINT1, HK1, HMCN1, HMGB3, HMX1, HNRNPA1, HOMER2, HSPB1, HSPB3, HSPB8,
HTRA1, IDH3B, IFT172, IGHMBP2, ILDR1, IMPDH1, IMPG2, INF2, IQCB1, ITPA, KARS1, KCNB1, KCNJ13, KCNQ2, KCNQ3, KCNQ4, KCNT1, KCNV2, KIF1A, KIF1B, KIF5A, KLHL7, KNL1, L1CAM, LCA5,
LGI1, LHFPL5, LITAF, LMNA, LMNB1, LOXHD1, LRAT, LRIT3, LRRK2, LRSAM1, LRTOMT, MAB21L2, MAF, MARS1, MARVELD2, MATR3, MCM3AP, MCPH1, MED25, MERTK, MET, MFN2, MFRP, MITF, MME,
MORC2, MPV17, MSRB3, MT-ATP6, MT-CO1, MT-ND1, MT-ND4, MT-ND4L, MT-ND6, MTMR2, MUSK, MYH14, MYH9, MYO15A, MYO3A, MYO6, MYO7A, NAA10, NAGLU, NARS2, NDRG1, NEFH, NEFL, NGF, NHLRC1,
NHS, NMNAT1, NOP56, NPHP1, NPRL2, NPRL3, NR2E3, NRL, OFD1, OPA3, OPTN, OSBPL2, OTOA, OTOF, OTOG, OTOGL, OTX2, P2RX2, PAFAH1B1, PANK2, PARK7, PAX6, PCARE, PCDH15, PDE6A,
PDE6B, PDE6G, PDK3, PFN1, PHACTR1, PIGA, PIK3R5, PINK1, PITPNM3, PITX2, PITX3, PJVK, PLA2G6, PLCB1, PLEKHG5, PLP1, PMP22, PNKD, PNKP, PNPT1, POC1B, POLR1C, POLR3A, POLR3B, POU3F4,
POU4F3, PRCD, PRICKLE1, PRKN, PRKRA, PROM1, PRPF3, PRPF31, PRPF8, PRPH, PRPH2, PRPS1, PRRT2, PRSS56, PRX, PSEN1, PSEN2, PTCH1, PTPRQ, QARS1, RAB28, RAB3GAP1, RAB3GAP2, RAB7A, RAPSN,
RARB, RARS2, RAX, RAX2, RBP3, RBP4, RD3, RDH12, RDX, REEP1, RELN, RETREG1, RGR, RHO, RIMS1, RIPOR2, ROM1, RP1, RP2, RP9, RPE65, RPGR, RPGRIP1, SACS, SAG,
SBF1, SBF2, SCARB2, SCN1A, SCN1B, SCN2A, SCN4A, SCN8A, SCN9A, SEMA4A, SEPSECS, SERPINB6, SERPINI1, SETX, SH3TC2, SHH, SIGMAR1, SIX3, SIX6, SLC12A5, SLC12A6, SLC17A8, SLC24A1, SLC25A22, SLC25A46,
SLC26A4, SLC26A5, SLC2A1, SLC6A3, SMC1A, SMCHD1, SMN1, SMN2, SMOC1, SMPX, SNRNP200, SOX2, SPART, SPATA7, SPG11, SPG7, SPR, SPTLC1, SQSTM1, SRD5A3, STIL, STRA6, STRC, STX1B, STXBP1,
SURF1, SYNE1, SYNE4, TAF1, TARDBP, TBC1D24, TBK1, TCF4, TECPR2, TECTA, TENM3, TGIF1, TH, THAP1, TMC1, TMEM132E, TMEM216, TMEM67, TMIE, TMPRSS3, TNC, TOPORS, TPRN, TRIM2, TRIOBP,
TRPM1, TRPM7, TRPV4, TSEN2, TSEN34, TSEN54, TSPEAR, TTC8, TTLL5, TTR, TUBA1A, TUBA4A, TULP1, UBA1, UBQLN2, UCHL1, UNC119, USH1C, USH2A, USP45, VAPB, VAX1, VCP, VPS13A, VPS35,
VRK1, VSX2, WARS1, WASHC5, WDR19, WDR45, WDR62, WFS1, WHRN, WNK1, WWOX, XRCC1, YARS1, ZEB2, ZFYVE26, ZIC2, ZNF408, ZNF513

Genes annotated directly: confidence 4, UniProtKB-KW (801):
AARS2, ABCA2, ABCA7, ABCC1, ABHD16A, ABHD5, ACBD5, ACBD6, ACER3, ACO2, ACOX1, ACTL6B, ADAM10, ADAM22, ADGRV1, ADPRS, ADRA2B, ADSL, AFG2A, AFG2B, AFG3L2, AGBL5, AGK, AGO1, AGPS,
AGTPBP1, AHR, AIMP2, ALDH18A1, ALG14, ALG2, ALMS1, AMFR, ANKLE2, ANO10, ANO3, ANXA11, AOPEP, AP1S1, AP2M1, AP3B2, AP4B1, AP4E1, AP4M1, AP4S1, AP5Z1, APC2, APLP1, APOA1, ARFGEF1,
ARHGEF18, ARHGEF18-2, ARHGEF9, ARL2, ARL6, ARL6IP1, ARSA, ARSB, ARSG, ARV1, ASB10, ASCC1, ATG5, ATG7, ATIC, ATL3, ATOH1, ATP11A, ATP2A2, ATP2B2, ATP2B3, ATP5MC3, ATP6AP2, ATP6V0A1, ATP6V0C,
ATP6V1A, ATXN10, ATXN7, ATXN7-2, B3GALNT2, B4GALNT1, B4GAT1, BBS2, BCAP31, BCKDK, BEAN1, BFSP1, BFSP2, BORCS8, BUB1, CACNA1B, CACNA1C, CACNA1D, CACNA1E, CACNA1G, CACNA2D1, CACNA2D2, CAD, CADM3, CAMSAP1,
CAPN1, CAPN15, CAPRIN1, CASP2, CASR, CCDC88A, CCDC88C, CCNF, CCT5, CD164, CDC14A, CDK19, CDK5, CDK6, CDON, CELF2, CENPE, CEP135, CEP250, CEP78, CEP85L, CERS1, CFAP276, CFAP418, CHCHD2,
CHD5, CHKA, CHMP4B, CHP1, CILK1, CIT, CIZ1, CLCC1, CLCN3, CLCN6, CLDN11, CLDN9, CLN3, CLN5, CLN6, CLN8, CLPB, CLRN2, CNNM2, CNOT1, CNP, CNPY3, CNR1, CNTN2, CNTNAP2,
COASY, COL13A1, COL18A1, COL2A1, COL6A3, COPB1, COPB2, COQ4, COQ7, COQ8A, CPA6, CPLX1, CPSF3, CPT1C, CRADD, CRAT, CRB2, CRELD1, CRPPA, CRYAB, CRYBA1, CRYBA2, CRYBB1, CRYBB3, CRYGB,
CRYGC, CRYGD, CRYGS, CSNK2B, CTDP1, CTNNA2, CTSF, CTU2, CUL3, CUX2, CWF19L1, CYFIP2, CYLD, CYP27A1, CYP2U1, DAB1, DAG1, DAGLA, DALRD3, DAO, DBN1, DCAF8, DDHD1, DDHD2, DEAF1,
DEGS1, DENND5A, DGUOK, DHDDS, DHX16, DIAPH3, DKC1, DLL1, DMPK, DMXL2, DNAJC13, DNAJC3, DNAJC30, DNAJC5, DNAJC6, DNMBP, DOCK7, DPAGT1, DPP6, DRD5, DST, DSTYK, DTYMK, EBP, ECHS1,
EEF1A2, EEF2, EEFSEC, EFEMP1, EIF2AK2, EIF2S3, EIF4G1, ELOVL5, ELP3, EMC1, EMILIN1, EML1, ENTPD1, EPG5, EPHA10, EPHA2, EPRS1, EPS8L2, ERCC2, ERLIN1, ERLIN2, ESRP1, EXOC2, EXOC7, EXOC8,
EXOSC1, EXOSC2, EXOSC8, EXOSC9, EXT2, FAR1, FARS2, FARSB, FAT2, FBP2, FBXO28, FBXO7, FDXR, FGF12, FGF13, FGFR1, FGGY, FICD, FITM2, FKRP, FKTN, FLVCR1, FOLR1, FRRS1L, FTH1,
FYCO1, FZR1, GAB1, GABBR2, GABRA2, GABRA3, GABRA5, GABRB2, GAD1, GAL, GALC, GALK1, GALT, GAN, GAS2, GBA2, GBE1, GBF1, GCNT2, GCSH, GDAP2, GFER, GIGYF2, GJA3, GLS,
GLUL, GNAI1, GNAL, GNAO1, GNAT1, GNB3, GNPAT, GON7, GOSR2, GOT2, GPATCH3, GPR156, GRAP, GREB1L, GRIA2, GRID2, GRIK2, GRIN1, GRIN2A, GRIN2B, GRIN2D, GRK1, GRM1, GRM7, GSK3A,
GSK3B, GSX2, GUF1, HACE1, HCN2, HCN4, HDAC4, HEXA, HEXB, HGSNAT, HID1, HIKESHI, HIP1, HKDC1, HNRNPU, HPCA, HPDL, HSD17B10, HSF4, HSPD1, HTRA2, HYCC1, IARS2, IBA57, IDH3A,
IER3IP1, IFT140, IFT54, IMPG1, INPP5K, IREB2, IRF2BPL, ITM2B, ITPR1, ITPR3, JAG1, KATNB1, KCNA2, KCNA4, KCNC1, KCNC2, KCNC3, KCND2, KCND3, KCNH1, KCNH5, KCNJ10, KCNK4, KCNMA1, KCNN2,
KCNT2, KCTD17, KCTD7, KIAA1549, KIDINS220, KIF14, KIF1C, KIF2A, KIF3B, KITLG, KLC2, KMT2B, KPNA3, LAGE3, LAMB1, LARGE1, LEMD2, LETM1, LIM2, LMNB2, LMX1A, LNPK, LOC102724652, LONP1, LOXL1,
LRP12, LRP4, LSS, LTBP2, MACF1, MAG, MAK, MAL, MARCHF6, MARS2, MAST3, MATR3-2, MBP, MCM2, MDH2, MECR, MED11, MED27, MEF2C, MFSD2A, MFSD8, MINAR2, MIP, MPZL2, MSMO1,
MT-CO3, MT-CYB, MT-ND2, MT-ND5, MTHFS, MTOR, MTPAP, MTRFR, MVK, MYO1F, MYO9A, MYOC, NACC1, NAGA, NALCN, NAPB, NARS1, NAXD, NAXE, NBEA, NCAPD2, NCAPD3, NCAPH, NCDN, NDE1,
NDUFS2, NECAP1, NEK1, NEK2, NEMF, NEUROD2, NFU1, NHLRC2, NIPA1, NKX6-2, NLRP3, NOP10, NOTCH2NLA, NOTCH2NLC, NPHP4, NPTX1, NR4A2, NRROS, NSF, NSRP1, NT5C2, NTF4, NTRK2, NUDT2, NUP107,
NUP133, NUP188, NUP37, NUP54, NYX, OCRL, OPA1, OSGEP, OTUD6B, OXR1, P4HTM, PACS2, PAK1, PANK4, PARS2, PCDH12, PCDH19, PCLO, PCNA, PCYT1A, PCYT2, PDCD6IP, PDE1C, PDXK, PDYN,
PDZD7, PEX7, PHC1, PHF21A, PHF6, PHYH, PI4K2A, PI4KA, PI4KB, PIGB, PIGF, PIGH, PIGK, PIGN, PIGP, PIGQ, PIGS, PIGT, PIGU, PIK3C2A, PISD, PITRM1, PKHD1L1, PLCH1, PLD3,
PLEKHG2, PLPBP, PLS1, PMP2, PMPCA, PMPCB, PNPLA6, PNPO, POLG, POLR1A, POLR3K, POMGNT1, POMGNT2, POMK, POMT1, POMT2, PPFIBP1, PPIP5K2, PPP2R2B, PPP2R3C, PPP3CA, PPP5C, PPT1, PRDM12, PRDM8,
PRDX3, PREPL, PRICKLE2, PRICKLE3, PRKCG, PRPF4, PRPF6, PRUNE1, PSAP, PSMC3, PTPA, PTPN23, PTRHD1, PUM1, PYCR2, RAB10, RAB32, RAB39B, RALGPS2, RAPGEF2, RARS1, RBMX, RDH11, RECQL4, REEP2,
REEP6, REPS1, REST, RFC1, RHOBTB2, RNF13, RNF170, RNF2, RNF220, ROGDI, ROR1, RORA, RORB, RP1L1, RPIA, RRM2B, RRP7A, RTN2, RTN4IP1, RUBCN, RXYLT1, S1PR2, SAMD11, SAMD12, SAMD9L,
SARS1, SASS6, SCAF4, SCAPER, SCD5, SCN11A, SCN3A, SCYL1, SDCCAG8, SDHA, SELENOI, SEMA6B, SETD1A, SETD1B, SGCE, SHQ1, SIK1, SIPA1L3, SIRT2, SIX1, SLC12A1, SLC12A2, SLC13A5, SLC16A12, SLC18A2,
SLC18A3, SLC1A2, SLC1A4, SLC25A1, SLC25A19, SLC30A10, SLC31A1, SLC32A1, SLC33A1, SLC35A2, SLC35A3, SLC35B2, SLC38A3, SLC39A14, SLC44A1, SLC44A4, SLC45A1, SLC4A4, SLC5A6, SLC5A7, SLC6A1, SLC7A14, SLC7A6OS, SLC9A1, SLC9A6,
SMG8, SMPD1, SNAP25, SNAP29, SNF8, SNIP1, SNX14, SNX3, SORD, SORL1, SPAST, SPG21, SPNS2, SPTAN1, SPTBN2, SPTBN4, SPTLC2, SPTSSA, SRPX2, ST3GAL3, ST3GAL5, STAG2, STUB1, STX4, SUMF1,
SUOX, SV2A, SYN1, SYNJ1, SYT14, SYT2, SZT2, TANGO2, TBCD, TBCE, TBCE-2, TBL1Y, TBP, TCP1, TDP1, TDP2, TDRD7, TEK, TFG, TGM6, THAP11, THG1L, THOC1, TIA1, TIAM1,
TIMM50, TIMM8A, TKFC, TLCD3B, TLR4, TM2D3, TMCO1, TMEM106B, TMEM151A, TMEM163, TMEM175, TMEM222, TMEM230, TMEM240, TMEM43, TMEM63A, TMEM63C, TMTC3, TMTC4, TMX2, TNRC6A, TOE1, TOR1A, TP53RK, TP73,
TPP1, TPRKB, TRAK1, TRAPPC10, TRAPPC14, TRAPPC2L, TRAPPC6B, TREM2, TREX1, TRIP4, TRMU, TRNT1, TRPC3, TRPM3, TRRAP, TSC1, TSC2, TSPOAP1, TTBK2, TUBB4A, TUBB4B, TUBG1, TUBGCP2, TUBGCP4, TWNK,
TXN2, TYMP, UBA5, UBAP1, UBQLN4, UBTF, UFM1, UFSP2, UGDH, UGP2, UNC45B, UNC5C, UNC80, UQCRC1, USH1G, USP25, USP48, USP7, VAC14, VAMP1, VARS1, VCAN, VIM, VPS11, VPS13C,
VPS13D, VPS16, VPS37A, VPS41, VPS4A, VPS50, VPS53, VWA1, VWA3B, VWA8, WARS2, WASF1, WBP2, WDFY3, WDR36, WDR4, WDR45B, WDR73, YEATS2, YIPF5, YRDC, ZFHX3, ZFYVE27, ZNF335, ZNF526,
ZNHIT3

Genes annotated directly: confidence 5, MedlinePlus (260):
FZD4, CYP4V2, TCTN3, KCNK5, SMARCA4, BGN, MPPED2, SMARCB1, ARHGEF10, LRPAP1, PQBP1, RGS9BP, OPN1MW, DOCK9, PLEC, MT-TS2, XK, ERBB2, B9D2, KIF11, CRIM1, PIGL, SCLT1, TIMP3, MAP2K5,
RB1, PORCN, LAMC1, CFDP1, CPLANE1, PHOX2B, CFHR2, GPR101, ADAMTSL4, CRIPTO, ATF6, COL4A4, FSCN2, MT-RNR1, ATP2A1, CABP4, DBH, KANK4, FOXL2, LIPC, KRT3, RLBP1, NOTCH3, MECP2, CYP27B1,
CERKL, FILIP1L, FRK, BTBD9, GIPC3, FRMD7, MAFB, ZNF644, FRAS1, JPH1, RANBP2, PDE6H, ZNF469, TMEM231, HPSE2, POLR1D, PHOX2A, DCN, SLC52A2, IL10, TCTN2, GSTM1, NRP1, TMX3, KCNA1,
PTPRD, ARR3, MKS1, CHN1, HLA-DRB1, CSPP1, CCM2, TBC1D20, VSX1, ZIC4, PLCE1, FNDC3B, DCTN2, OPN1LW, KIF7, STAT1, LRP2, CFHR4, TBX22, TCOF1, ABCD1, TMEM237, MTHFR, CACNA2D4, COL4A3,
PRIMPOL, NODAL, PXDN, DPYD, SLC52A3, SLC4A11, MIR184, P4HA2, TMEM107, MEF2D, INPP5E, COL1A1, SALL4, TJP2, MEIS1, CEP104, TOX3, PTRH2, SLC19A3, B9D1, KAT6B, GLRB, FXN, KRIT1, ARL13B,
ZEB1, F13B, TNFRSF10A, KATNIP, ALK, FREM1, RNASET2, BSND, STAT3, KRT12, AGBL1, CEP41, SALL1, C2CD3, PDE6D, CEP120, MAP2, COL5A1, OAT, DCC, SEPTIN9, ADGRG1, SLC24A3, NDUFB11, KIF21A,
CHM, JRK, ALX1, DSPP, TMEM98, GRIP1, WNT10A, FNBP4, FOXH1, MYCN, HLA-B, ATOH7, TSPAN12, RERE, LRP5, FBN1, COL10A1, AHI1, KMT2D, IL1A, CLDN19, TMEM138, CTNNB1, TBC1D32, COL8A1,
ALG3, ASTN2, CHD7, hsa-miR-96-5p, SLC39A5, NEDD4L, SGPL1, FAM111A, BMP7, SCO2, RPGRIP1L, TTC21B, RAD51, ERCC5, AADAC, DISP1, PDE6C, FREM2, TUBB2B, FLNA, NDP, ZIC1, FOXO1, RGS9, BARD1,
MICAL1, CFAP410, OPN1SW, C12orf57, FGF8, COX7B, SUGCT, IRAG1, FOXG1, TNFRSF1A, SALL2, LOX, SLC6A5, CFHR3, TUBB3, MT-TS1, IGSF9B, SEMA3E, GNAT2, ARFGEF2, TNF, CFHR5, GLRA1, COL8A2, CRH,
ZNF423, TCTN1, RDH5, HLA-A, IGBP1, FADD, IL7R, CARF, POLR3C, RS1, IL6R, ATP1B1, PAX2, HEPACAM, PDCD10, CC2D2A, SLC1A3, MLC1, CAST, RNF213, GPSM2, NTN1, TFAP2A, LMO1, IL1RN,
CETP, YAP1, CFHR1, GPR143, PRDM16, KIAA0586, COL4A1, IL2RA, DRP2, SKOR1

Genes annotated directly: confidence 4, AmyCo (16):
- A2M (alpha-2-macroglobulin)
- ACTA2 (actin alpha 2, smooth muscle)
- APCS (amyloid P component, serum)
- C1QA (complement C1q A chain)
- C1QB (complement C1q B chain)
- C1QC (complement C1q C chain)
- CLU (clusterin)
- CTSB (cathepsin B)
- HSPG2 (heparan sulfate proteoglycan 2)
- IL6 (interleukin 6)
- LTF (lactotransferrin)
- SERPINA1 (serpin family A member 1)
- SERPINA3 (serpin family A member 3)
- YWHAE (tyrosine 3-monooxygenase/tryptophan 5-monooxygenase activation protein epsilon)
- YWHAQ (tyrosine 3-monooxygenase/tryptophan 5-monooxygenase activation protein theta)
- YWHAZ (tyrosine 3-monooxygenase/tryptophan 5-monooxygenase activation protein zeta)

Genes annotated directly: confidence 4, AmyCo; UniProtKB-KW (4):
CTSD, MAP1B, SNCAIP, YWHAG
